Hdac1 (histone deacetylase 1) (part 4 of 4)
Mus musculus, TFLink, small- and large-scale evidence

Targets, continued:
Sgpp1, Sgsh, Sgsm2, Sgsm3, Sgta, Sgtb, Sh2b1, Sh2b2, Sh2b3, Sh2d1b1, Sh2d3c, Sh2d5, Sh2d6, Sh3bgrl, Sh3bgrl3, Sh3bp1, Sh3bp2, Sh3bp4, Sh3bp5, Sh3bp5l, Sh3gl1, Sh3gl2, Sh3gl3, Sh3glb1, Sh3kbp1,
Sh3pxd2a, Sh3pxd2b, Sh3rf1, Sh3rf3, Sh3tc1, Shank1, Shank3, Sharpin, Shb, Shc1, Shc2, Shc3, Shc4, Shcbp1, Shcbp1l, Shf, Shisa4, Shisa5, Shisa6, Shisa7, Shisa8, Shisa9, Shisal1, Shkbp1, Shld1,
Shld2, Shmt1, Shmt2, Shoc2, Shox2, Shpk, Shprh, Shq1, Shroom3, Siae, Siah1a, Siah1b, Siah2, Sidt2, Sigirr, Siglec1, Siglece, Siglecg, Sigmar1, Sik1, Sik2, Sik3, Sike1, Sil1, Sin3a,
Sin3b, Sinhcaf, Sipa1, Sipa1l1, Sipa1l3, Sir2l1, Siral2, Sirpa, Sirpb1a, Sirpb1c, Sirpd, Sirt1, Sirt2, Sirt3, Sirt4, Sirt6, Sirt7, Siva1, Six1, Six5, Six6, Ska1, Ska2, Ska3, Skap2,
Ski, Skic2, Skic3, Skic8, Skil, Skor1, Skp1, Skp2, Sla, Slain1, Slain2, Slamf6, Slamf7, Slamf8, Slamf9, Slc10a3, Slc10a6, Slc10a7, Slc11a1, Slc11a2, Slc12a2, Slc12a4, Slc12a5, Slc12a6, Slc12a8,
Slc12a9, Slc14a1, Slc15a3, Slc15a4, Slc16a1, Slc16a10, Slc16a13, Slc16a14, Slc16a3, Slc16a6, Slc17a5, Slc17a9, Slc18a1, Slc19a1, Slc19a2, Slc1a1, Slc1a4, Slc1a5, Slc20a1, Slc20a2, Slc22a14, Slc22a15, Slc22a21, Slc22a23, Slc22a4,
Slc22a5, Slc23a2, Slc24a2, Slc24a3, Slc25a1, Slc25a10, Slc25a11, Slc25a12, Slc25a14, Slc25a15, Slc25a16, Slc25a17, Slc25a19, Slc25a20, Slc25a22, Slc25a23, Slc25a25, Slc25a26, Slc25a27, Slc25a28, Slc25a29, Slc25a3, Slc25a30, Slc25a32, Slc25a33,
Slc25a35, Slc25a36, Slc25a38, Slc25a39, Slc25a4, Slc25a40, Slc25a42, Slc25a44, Slc25a45, Slc25a46, Slc25a5, Slc25a51, Slc25a53, Slc26a11, Slc26a2, Slc26a6, Slc26a9, Slc27a1, Slc27a2, Slc27a3, Slc28a2, Slc29a1, Slc29a2, Slc29a3, Slc29a4,
Slc2a1, Slc2a13, Slc2a3, Slc2a4, Slc2a6, Slc2a8, Slc2a9, Slc30a1, Slc30a2, Slc30a4, Slc30a6, Slc30a7, Slc30a9, Slc31a1, Slc31a2, Slc33a1, Slc33a2, Slc34a1, Slc35a1, Slc35a2, Slc35a3, Slc35a4, Slc35a5, Slc35b1, Slc35b2,
Slc35b3, Slc35b4, Slc35c1, Slc35d1, Slc35d2, Slc35e1, Slc35e2, Slc35e3, Slc35e4, Slc35f3, Slc35f6, Slc35h1, Slc36a1, Slc36a2, Slc36a4, Slc37a2, Slc37a3, Slc37a4, Slc38a1, Slc38a10, Slc38a12, Slc38a2, Slc38a6, Slc38a9, Slc39a1,
Slc39a10, Slc39a11, Slc39a13, Slc39a14, Slc39a3, Slc39a4, Slc39a6, Slc39a7, Slc39a9, Slc3a2, Slc40a1, Slc41a1, Slc41a2, Slc43a1, Slc43a2, Slc43a3, Slc44a1, Slc44a5, Slc45a3, Slc45a4, Slc46a1, Slc46a3, Slc47a2, Slc48a1, Slc49a3,
Slc49a4, Slc4a11, Slc4a1ap, Slc4a2, Slc4a3, Slc4a4, Slc4a7, Slc4a8, Slc50a1, Slc52a2, Slc52a3, Slc5a10, Slc5a11, Slc5a3, Slc5a6, Slc60a1, Slc60a2b, Slc61a1, Slc66a1, Slc66a2, Slc66a3, Slc67a1, Slc68a1, Slc68a2, Slc6a11,
Slc6a16, Slc6a17, Slc6a6, Slc6a8, Slc6a9, Slc71a2, Slc72a1, Slc75a1, Slc7a1, Slc7a11, Slc7a2, Slc7a5, Slc7a6, Slc7a6os, Slc7a7, Slc7a8, Slc8b1, Slc9a1, Slc9a2, Slc9a4, Slc9a8, Slc9d1, Slco2b1, Slco3a1, Slco4a1,
Slco5a1, Slf1, Slf2, Slfn2, Slfn9, Slirp, Slit2, Slit3, Slk, Slmap, Slpi, Sltm, Slu7, Slx1b, Slx4, Slx4ip, Slx9, Smad1, Smad2, Smad3, Smad4, Smad5, Smad6, Smad7, Smad9,
Smagp, Smap2, Smarca4, Smarca5, Smarcad1, Smarcal1, Smarcb1, Smarcc1, Smarcc2, Smarcd1, Smarcd2, Smarcd3, Smarce1, Smc1a, Smc1b, Smc2, Smc3, Smc4, Smc6, Smchd1, Smco3, Smcr8, Smdt1, Smg1, Smg5,
Smg6, Smg7, Smg8, Smg9, Smim10l1, Smim11, Smim12, Smim13, Smim14, Smim19, Smim20, Smim26, Smim3, Smim30, Smim33, Smim35, Smim5, Smim7, Smim8, Smn1, Smndc1, Smox, Smpd1, Smpd2, Smpd3,
Smpd4, Smpd5, Smpdl3a, Smpdl3b, Sms, Smtn, Smtnl2, Smu1, Smurf1, Smurf2, Smyd2, Smyd3, Smyd4, Smyd5, Snai1, Snai3, Snap23, Snap29, Snap47, Snap91, Snapc1, Snapc2, Snapc3, Snapc4, Snapc5,
Snapin, Sncaip, Snd1, Sned1, Snf8, Snhg16, Snip1, Snn, Snrk, Snrnp200, Snrnp25, Snrnp27, Snrnp35, Snrnp40, Snrnp48, Snrnp70, Snrpa, Snrpa1, Snrpb, Snrpb2, Snrpc, Snrpd1, Snrpd2, Snrpd3, Snrpe,
Snrpf, Snrpg, Snta1, Sntb2, Sntg1, Snu13, Snupn, Snw1, Snx1, Snx10, Snx11, Snx13, Snx14, Snx15, Snx17, Snx18, Snx19, Snx2, Snx21, Snx24, Snx25, Snx27, Snx29, Snx3, Snx32,
Snx4, Snx5, Snx7, Snx8, Snx9, Soat1, Soat2, Socs1, Socs2, Socs3, Socs4, Socs5, Socs6, Socs7, Sod1, Sod2, Son, Sorcs2, Sord, Sorl1, Sort1, Sos1, Sowahb, Sowahc, Sox11,
Sox12, Sox13, Sox15, Sox18, Sox30, Sox4, Sox5, Sox7, Sox8, Sp1, Sp100, Sp110, Sp2, Sp3, Sp4, Spaca1, Spaca6, Spaca9, Spag4, Spag5, Spag7, Spag9, Spast, Spata1, Spata17,
Spata2, Spata22, Spata2l, Spata33, Spata6, Spata6l, Spats1, Spats2, Spats2l, Spc24, Spc25, Spcs1, Spcs3, Spdl1, Spdya, Spdye4b, Specc1, Specc1l, Spef1, Spef1l, Spef2, Speg, Spg11, Spg21, Spg7,
Sphk1, Sphk2, Spi1, Spic, Spice1, Spin1, Spindoc, Spink10, Spint1, Spire2, Spmap2l, Spmip2, Spmip7, Spns1, Spns2, Spns3, Spo11, Spop, Spopl, Spout1, Spp1, Sppl2a, Sppl2b, Sppl3, Spr,
Spred1, Spred2, Spred3, Spring1, Sprtn, Spry1, Spry2, Spry4, Spryd3, Spryd4, Spryd7, Spsb1, Spsb2, Spsb3, Spsb4, Sptan1, Sptb, Sptbn1, Sptbn4, Sptlc1, Sptlc2, Sptssa, Spty2d1, Sqle, Sqor,
Sra1, Src, Srcap, Srcin1, Srd5a1, Srd5a3, Srebf1, Srebf2, Srek1ip1, Srf, Srfbp1, Srgap1, Srgap2, Srgap3, Srgn, Sri, Srl, Srm, Srp14, Srp19, Srp68, Srp72, Srpk1, Srpk2, Srpra,
Srprb, Srr, Srrd, Srrm1, Srrm2, Srrm3, Srrm4, Srrt, Srsf1, Srsf10, Srsf11, Srsf2, Srsf3, Srsf4, Srsf5, Srsf6, Srsf7, Srsf9, Srxn1, Ss18, Ss18l1, Ss18l2, Ssb, Ssbp1, Ssbp2,
Ssbp3, Ssbp4, Ssc4d, Ssh1, Ssh2, Ssmem1, Ssna1, Ssr2, Ssr4, Ssrp1, Ssu72, Ssx2ip, St13, St3gal2, St3gal3, St3gal4, St3gal5, St3gal6, St6gal1, St6galnac2, St6galnac3, St6galnac4, St6galnac6, St7, St7l,
St8sia3, St8sia4, St8sia6, Stab2, Stag1, Stag2, Stag3, Stam, Stam2, Stambp, Stambpl1, Stap1, Star, Stard10, Stard3nl, Stard4, Stard5, Stard6, Stard7, Stard9, Stat3, Stat5a, Stat5b, Stau1, Stau2,
Stc2, Steap1, Steap2, Steap3, Stil, Stim1, Stim2, Stimate, Stip1, Stk10, Stk11, Stk11ip, Stk16, Stk17b, Stk24, Stk25, Stk3, Stk35, Stk36, Stk38, Stk38l, Stk39, Stk40, Stkld1, Stmn1,
Stn1, Stom, Stoml1, Stoml2, Ston1, Ston2, Stox1, Stox2, Stpg1, Stpg2, Stra6l, Strada, Stradb, Strap, Strbp, Strip1, Strip2, Strn3, Strn4, Stt3a, Stt3b, Stub1, Stum, Stx11, Stx12,
Stx16, Stx17, Stx18, Stx1a, Stx2, Stx3, Stx4a, Stx5a, Stx6, Stx7, Stx8, Stxbp1, Stxbp2, Stxbp3, Stxbp4, Stxbp5, Stxbp6, Styk1, Styx, Styxl1, Sub1, Sucla2, Suclg1, Suco, Suds3,
Sufu, Sugct, Sugp1, Sugp2, Sugt1, Sulf1, Sulf2, Sult1a1, Sult2b1, Sult6b2, Sumf1, Sumo1, Sumo2, Sumo3, Sun1, Sun2, Suox, Supt16, Supt20, Supt3, Supt4a, Supt5, Supt6, Supt7l, Supv3l1,
Surf1, Surf2, Surf4, Surf6, Susd1, Susd3, Susd6, Suv39h1, Suv39h2, Suz12, Svbp, Svil, Svop, Swap70, Swi5, Swsap1, Swt1, Syce2, Sycp2, Syde1, Syde2, Syf2, Syk, Sympk, Sync,
Syncrip, Syndig1l, Syne2, Syne3, Syngr1, Syngr4, Synj1, Synj2, Synj2bp, Synm, Synpo, Synrg, Sypl1, Sys1, Syt10, Syt11, Syt14, Syt2, Syt7, Syt9, Sytl1, Syvn1, Szrd1, Szt2, Tab1,
Tab2, Tab3, Tacc1, Tacc3, Taco1, Tada1, Tada2a, Tada2b, Tada3, Taf1, Taf10, Taf11, Taf12, Taf13, Taf15, Taf1a, Taf1b, Taf1d, Taf3, Taf4, Taf4b, Taf5, Taf5l, Taf6, Taf6l,
Taf9, Taf9b, Tafa3, Tafa5, Tagap, Tagln2, Tal1, Taldo1, Tamm41, Tanc2, Tango2, Tank, Taok1, Taok2, Taok3, Tap1, Tap2, Tapbp, Tapbpl, Tapt1, Tarbp1, Tarbp2, Tardbp, Tarm1, Tars1,
Tars2, Tas1r1, Tasl2, Tasor, Tasor2, Tatdn1, Tatdn2, Tatdn3, Tax1bp1, Tax1bp3, Taz, Tbc1d1, Tbc1d10a, Tbc1d10b, Tbc1d10c, Tbc1d13, Tbc1d14, Tbc1d15, Tbc1d16, Tbc1d17, Tbc1d19, Tbc1d2, Tbc1d20, Tbc1d22a, Tbc1d24,
Tbc1d25, Tbc1d2b, Tbc1d31, Tbc1d32, Tbc1d4, Tbc1d5, Tbc1d7, Tbc1d8, Tbc1d8b, Tbc1d9, Tbc1d9b, Tbca, Tbcb, Tbcc, Tbccd1, Tbcd, Tbce, Tbcel, Tbck, Tbk1, Tbkbp1, Tbl1x, Tbl1xr1, Tbl2, Tbl3,
Tbp, Tbpl1, Tbrg1, Tbrg4, Tbx1, Tbx18, Tbx19, Tbx20, Tbx3, Tbxas1, Tcam1, Tcea1, Tcea2, Tcea3, Tceal8, Tceal9, Tceanc2, Tcerg1, Tcerg1l, Tcf12, Tcf15, Tcf19, Tcf25, Tcf3, Tcf4,
Tcf7, Tcf7l2, Tchp, Tcirg1, Tcl1, Tcof1, Tcp1, Tcp11l1, Tcp11l2, Tcta, Tcte2, Tctn1, Tctn3, Tdg, Tdp1, Tdp2, Tdrd1, Tdrd3, Tdrd5, Tdrd7, Tdrkh, Tdrp, Tead2, Tead3, Tec,
Tecpr1, Tecpr2, Tecr, Tedc1, Tedc2, Teddm2, Tef, Tefm, Telo2, Ten1, Tenm3, Tenm4, Tent2, Tent4a, Tent4b, Tent5a, Tent5b, Tent5c, Tent5d, Tep1, Tepsin, Terf1, Terf2, Terf2ip, Tes,
Tesk1, Tesk2, Tesmin, Tespa1, Tet2, Tet3, Tex10, Tex12, Tex14, Tex15, Tex2, Tex22, Tex26, Tex261, Tex264, Tex30, Tex9, Tfam, Tfap4, Tfb1m, Tfb2m, Tfcp2, Tfcp2l1, Tfdp1, Tfdp2,
Tfe3, Tfeb, Tfec, Tfg, Tfip11, Tfpi, Tfpt, Tfrc, Tgds, Tgfa, Tgfb1, Tgfb2, Tgfb3, Tgfbr1, Tgfbr2, Tgfbrap1, Tgif1, Tgif2, Tgm1, Tgoln1, Tgs1, Thada, Thap1, Thap11, Thap12,
Thap2, Thap3, Thap4, Thap7, Thbd, Thbs1, Thbs3, Thbs4, Them4, Them6, Themis, Thg1l, Thnsl1, Thoc1, Thoc2, Thoc3, Thoc6, Thop1, Thra, Thrap3, Thsd1, Thsd7a, Thtpa, Thumpd1, Thumpd3,
Thyn1, Tia1, Tial1, Tiam1, Ticam1, Ticrr, Tifa, Tigar, Tigd2, Tigd3, Tigd5, Timeless, Timm10, Timm10b, Timm13, Timm17a, Timm17b, Timm21, Timm22, Timm23, Timm29, Timm44, Timm50, Timm8a1, Timm8b,
Timm9, Timmdc1, Tinf2, Tiparp, Tipin, Tiprl, Tirap, Tjap1, Tjp1, Tjp2, Tk1, Tkt, Tlcd1, Tlcd2, Tlcd3a, Tlcd3b, Tlcd4, Tle1, Tle2, Tle3, Tle4, Tle5, Tle6, Tlk1, Tlk2,
Tln1, Tlnrd1, Tlr1, Tlr11, Tlr13, Tlr3, Tlr4, Tlr5, Tlr6, Tlr8, Tlr9, Tm2d1, Tm2d2, Tm2d3, Tm4sf1, Tm4sf19, Tm7sf2, Tm7sf3, Tm9sf1, Tm9sf2, Tm9sf3, Tm9sf4, Tma16, Tma7, Tmbim1,
Tmbim4, Tmbim6, Tmc3, Tmc6, Tmc7, Tmc8, Tmcc1, Tmcc2, Tmcc3, Tmco1, Tmco6, Tmed1, Tmed10, Tmed2, Tmed3, Tmed5, Tmed6, Tmed7, Tmed8, Tmed9, Tmeff1, Tmem100, Tmem101, Tmem106a, Tmem106b,
Tmem106c, Tmem107, Tmem109, Tmem11, Tmem116, Tmem117, Tmem120a, Tmem120b, Tmem121b, Tmem123, Tmem126a, Tmem126b, Tmem127, Tmem128, Tmem129, Tmem131, Tmem131l, Tmem132a, Tmem135, Tmem138, Tmem140, Tmem141, Tmem143, Tmem144, Tmem145,
Tmem147, Tmem14a, Tmem14c, Tmem150a, Tmem151a, Tmem151b, Tmem154, Tmem156, Tmem158, Tmem161a, Tmem161b, Tmem164, Tmem165, Tmem167, Tmem167b, Tmem168, Tmem169, Tmem170, Tmem170b, Tmem171, Tmem175, Tmem176a, Tmem176b, Tmem177, Tmem179,
Tmem179b, Tmem18, Tmem183a, Tmem184b, Tmem184c, Tmem185a, Tmem186, Tmem19, Tmem191, Tmem192, Tmem198, Tmem198b, Tmem200b, Tmem200c, Tmem201, Tmem203, Tmem204, Tmem208, Tmem209, Tmem214, Tmem216, Tmem218, Tmem219, Tmem220, Tmem221,
Tmem222, Tmem223, Tmem229a, Tmem229b, Tmem230, Tmem231, Tmem232, Tmem234, Tmem237, Tmem240, Tmem242, Tmem243, Tmem245, Tmem248, Tmem25, Tmem253, Tmem256, Tmem258, Tmem259, Tmem260, Tmem263, Tmem267, Tmem268, Tmem273, Tmem33,
Tmem35b, Tmem37, Tmem38a, Tmem39a, Tmem39b, Tmem41b, Tmem42, Tmem43, Tmem44, Tmem47, Tmem50a, Tmem50b, Tmem51, Tmem53, Tmem59, Tmem60, Tmem62, Tmem63a, Tmem63b, Tmem64, Tmem65, Tmem67, Tmem68, Tmem69, Tmem70,
Tmem79, Tmem80, Tmem82, Tmem87a, Tmem87b, Tmem8b, Tmem9, Tmem94, Tmem97, Tmem98, Tmem9b, Tmf1, Tmigd3, Tmod1, Tmpo, Tmppe, Tmsb10, Tmt1a, Tmtc2, Tmtc3, Tmtc4, Tmub1, Tmub2, Tmx1, Tmx2,
Tmx4, Tnc, Tnf, Tnfaip1, Tnfaip2, Tnfaip3, Tnfaip6, Tnfaip8, Tnfaip8l2, Tnfaip8l3, Tnfrsf10b, Tnfrsf11a, Tnfrsf12a, Tnfrsf13b, Tnfrsf14, Tnfrsf17, Tnfrsf18, Tnfrsf1a, Tnfrsf1b, Tnfrsf21, Tnfrsf22, Tnfrsf23, Tnfrsf26, Tnfrsf8, Tnfrsf9,
Tnfsf10, Tnfsf12, Tnfsf13, Tnfsf13b, Tnfsf14, Tnfsf18, Tnfsf4, Tnfsf8, Tnfsf9, Tnfsfm13, Tnik, Tnip1, Tnip2, Tnip3, Tnk2, Tnks, Tnks2, Tnni2, Tnnt1, Tnnt3, Tnpo1, Tnpo2, Tnpo3, Tnrc18, Tnrc6a,
Tnrc6b, Tnrc6c, Tns1, Tns3, Tnxb, Tob1, Tob2, Toe1, Togaram1, Togaram2, Tom1l2, Tomm20, Tomm22, Tomm34, Tomm40, Tomm40l, Tomm5, Tomm6, Tomm70a, Tomt, Top1, Top1mt, Top2a, Top2b, Top3a,
Top3b, Topbp1, Topors, Tor1a, Tor1aip1, Tor1aip2, Tor1b, Tor2a, Tor3a, Tor4a, Tox2, Tox3, Tox4, Tpcn1, Tpcn2, Tpd52, Tpd52l2, Tpgs1, Tpgs2, Tph2, Tpi1, Tpk1, Tpm1, Tpm2, Tpm3,
Tpm4, Tpmt, Tpp1, Tpp2, Tpr, Tpra1, Tprg1l, Tprkb, Tprn, Tpst1, Tpst2, Tpt1, Tpx2, Tra2a, Tra2b, Trabd, Trabd2b, Tradd, Traf3, Traf3ip3, Traf4, Traf5, Traf6, Traf7, Trafd1,
Traip, Trak2, Tram2, Trank1, Trap1, Trappc1, Trappc10, Trappc11, Trappc12, Trappc13, Trappc14, Trappc2b, Trappc2l, Trappc3, Trappc4, Trappc6b, Trappc8, Trbv1, Trbv31, Trem2, Trem3, Treml4, Treml6, Trex1, Triap1,
Trib1, Trib2, Trib3, Trim11, Trim12a, Trim13, Trim14, Trim17, Trim2, Trim23, Trim24, Trim25, Trim26, Trim27, Trim28, Trim3, Trim30a, Trim30b, Trim32, Trim34a, Trim35, Trim36, Trim37, Trim39, Trim41,
Trim44, Trim45, Trim46, Trim47, Trim56, Trim59, Trim62, Trim65, Trim67, Trim68, Trim7, Trim8, Trio, Triobp, Trip10, Trip12, Trip13, Trip4, Triqk, Trir, Trmo, Trmt1, Trmt10a, Trmt10b, Trmt10c,
Trmt11, Trmt112, Trmt13, Trmt1l, Trmt2a, Trmt44, Trmt5, Trmt6, Trmt61a, Trmt9b, Trmu, Trnau1ap, Trnp1, Trnt1, Troap, Trp53, Trp53bp1, Trp53bp2, Trp53i11, Trp53i13, Trp53inp1, Trp53inp2, Trp53rka, Trp53rkb, Trpc4ap,
Trpm2, Trpm3, Trpm4, Trpm7, Trpm8, Trps1, Trpt1, Trpv1, Trpv2, Trrap, Trub1, Trub2, Tsacc, Tsc1, Tsc2, Tsc22d1, Tsc22d2, Tsc22d3, Tsc22d4, Tsen15, Tsen2, Tsen34, Tsen54, Tsfm, Tsg101,
Tsga10, Tshz1, Tshz3, Tsku, Tsn, Tsnax, Tsnaxip1, Tspan12, Tspan13, Tspan14, Tspan15, Tspan17, Tspan18, Tspan2, Tspan31, Tspan32, Tspan33, Tspan4, Tspan5, Tspan8, Tspan9, Tspo, Tspyl1, Tspyl2, Tspyl3,
Tspyl4, Tsr1, Tsr3, Tssc4, Tssk3, Tssk6, Tst, Tstd2, Tstd3, Ttbk1, Ttbk2, Ttc1, Ttc12, Ttc13, Ttc14, Ttc16, Ttc17, Ttc19, Ttc21a, Ttc21b, Ttc27, Ttc28, Ttc3, Ttc32, Ttc33,
Ttc34, Ttc38, Ttc39a, Ttc39c, Ttc39d, Ttc4, Ttc41, Ttc5, Ttc7, Ttc7b, Ttc8, Ttc9, Ttc9b, Ttc9c, Ttf2, Tti1, Tti2, Ttk, Ttl, Ttll1, Ttll12, Ttll13, Ttll3, Ttll4, Ttll5,
Ttll9, Ttpal, Ttyh1, Ttyh2, Tuba1b, Tuba1c, Tuba4a, Tubb2b, Tubb4b, Tubb5, Tubb6, Tubd1, Tube1, Tubg1, Tubgcp2, Tubgcp3, Tubgcp4, Tubgcp5, Tubgcp6, Tufm, Tulp3, Tulp4, Tunar, Tusc1, Tusc2,
Tut1, Tut4, Tut7, Tvp23b, Twf1, Twf2, Twnk, Twsg1, Txlna, Txlnb, Txn1, Txn2, Txndc11, Txndc12, Txndc16, Txndc17, Txndc5, Txndc9, Txnip, Txnl1, Txnl4a, Txnl4b, Txnrd1, Txnrd2, Txnrd3,
Tyms, Tyro3, Tyrobp, Tysnd1, Tyw1, Tyw2, Tyw3, Tyw5, Tzmp1, U2af1, U2af1l4, U2af2, U2surp, Uap1, Uap1l1, Uba1, Uba3, Uba5, Uba52, Uba6, Uba7, Ubac1, Ubac2, Ubald1, Ubald2,
Ubap1, Ubap2, Ubap2l, Ubash3b, Ubb, Ubc, Ube2b, Ube2c, Ube2d1, Ube2d2a, Ube2d3, Ube2e1, Ube2e2, Ube2e3, Ube2f, Ube2g1, Ube2g2, Ube2h, Ube2i, Ube2j1, Ube2j2, Ube2k, Ube2l3, Ube2l6, Ube2m,
Ube2n, Ube2o, Ube2q1, Ube2q2, Ube2r2, Ube2t, Ube2v1, Ube2w, Ube2z, Ube3a, Ube3b, Ube3c, Ube3d, Ube4b, Ubfd1, Ubiad1, Ubl3, Ubl4a, Ubl5, Ubl7, Ublcp1, Ubn1, Ubn2, Ubox5, Ubp1,
Ubqln1, Ubqln2, Ubqln4, Ubr1, Ubr2, Ubr4, Ubr5, Ubr7, Ubtd1, Ubtd2, Ubxn1, Ubxn10, Ubxn11, Ubxn2a, Ubxn2b, Ubxn4, Ubxn6, Ubxn7, Ubxn8, Uchl1, Uchl3, Uchl5, Uck1, Uck2, Uckl1,
Ucn, Ucp2, Uevld, Ufd1, Ufl1, Ufm1, Ufsp1, Ufsp2, Ugcg, Ugdh, Uggt1, Uggt2, Ugp2, Ugt1a6a, Ugt8a, Uhmk1, Uhrf1, Uhrf2, Ulbp1, Ulk1, Ulk2, Ulk3, Ulk4, Umad1, Unc119,
Unc119b, Unc13a, Unc13b, Unc13d, Unc45a, Unc50, Unc5a, Unc5b, Unc5c, Unc5d, Unc79, Unc80, Ung, Unk, Unkl, Upb1, Upf1, Upf2, Upf3a, Upp2, Uqcc1, Uqcc2, Uqcc3, Uqcc4, Uqcc5,
Uqcc6, Uqcr10, Uqcr11, Uqcrb, Uqcrc1, Uqcrc2, Uqcrfs1, Uqcrh, Uqcrq, Urb1, Urb2, Urgcp, Urm1, Urod, Uros, Usb1, Use1, Usf1, Usf2, Usf3, Uso1, Usp1, Usp10, Usp12, Usp13,
Usp14, Usp15, Usp16, Usp18, Usp19, Usp2, Usp20, Usp21, Usp22, Usp24, Usp25, Usp27x, Usp28, Usp3, Usp30, Usp31, Usp32, Usp34, Usp35, Usp36, Usp37, Usp38, Usp39, Usp4, Usp40,
Usp42, Usp43, Usp45, Usp46, Usp47, Usp48, Usp49, Usp5, Usp53, Usp54, Usp6nl, Usp8, Usp9x, Uspl1, Ust, Utp11, Utp14b, Utp15, Utp18, Utp20, Utp23, Utp25, Utp3, Utp4, Utp6,
Uty, Uvrag, Uvssa, Uxs1, Uxt, Vac14, Vamp1, Vamp2, Vamp3, Vamp4, Vamp5, Vamp8, Vangl1, Vangl2, Vapa, Vapb, Vars1, Vars2, Vash1, Vash2, Vasp, Vat1, Vav1, Vav2, Vav3,
Vcam1, Vcan, Vcf1, Vcpip1, Vcpkmt, Vdac1, Vdac2, Vdac3, Vdr, Vegfa, Vegfb, Vegfc, Vezf1, Vezt, Vgf, Vgll3, Vgll4, Vhl, Vim, Vipas39, Vipr1, Virma, Vkorc1, Vkorc1l1, Vma12,
Vma21, Vma22, Vmac, Vmn1r4, Vmp1, Vnn3, Vopp1, Vpreb1a, Vps11, Vps13a, Vps13b, Vps13d, Vps16, Vps18, Vps25, Vps26a, Vps26b, Vps26c, Vps28, Vps29, Vps33a, Vps33b, Vps35, Vps35l, Vps36,
Vps37a, Vps37b, Vps37d, Vps45, Vps4a, Vps4b, Vps50, Vps51, Vps52, Vps53, Vps54, Vps72, Vps8, Vps9d1, Vrk1, Vrk2, Vrk3, Vsig10, Vsig8, Vsir, Vstm2b, Vstm2l, Vta1, Vti1a, Vti1b,
Vwa1, Vwa5a, Vwa8, Vwf, Wac, Wapl, Wars1, Wars2, Was, Wasf1, Wasf2, Washc1, Washc2, Washc3, Washc4, Washc5, Wasl, Wbp1, Wbp11, Wbp1l, Wbp2, Wbp4, Wdfy1, Wdfy2, Wdfy3,
Wdfy4, Wdhd1, Wdpcp, Wdr1, Wdr11, Wdr12, Wdr13, Wdr18, Wdr19, Wdr24, Wdr25, Wdr26, Wdr3, Wdr31, Wdr33, Wdr35, Wdr36, Wdr37, Wdr38, Wdr4, Wdr41, Wdr43, Wdr44, Wdr45, Wdr45b,
Wdr46, Wdr47, Wdr48, Wdr5, Wdr53, Wdr54, Wdr55, Wdr5b, Wdr6, Wdr62, Wdr7, Wdr70, Wdr73, Wdr74, Wdr75, Wdr76, Wdr77, Wdr81, Wdr82, Wdr83, Wdr83os, Wdr89, Wdr90, Wdr91, Wdr93,
Wdtc1, Wee1, Wfdc3, Wfs1, Whamm, Whr1, Whrn, Wipf1, Wipf2, Wipf3, Wipi1, Wipi2, Wiz, Wnk1, Wnk2, Wnt11, Wnt5b, Wnt6, Wnt7a, Wnt9b, Wrap53, Wrn, Wrnip1, Wsb1, Wsb2,
Wscd1, Wtap, Wtip, Wwc1, Wwc2, Wwp1, Wwp2, Wwtr1, Xab2, Xaf1, Xbp1, Xdh, Xiap, Xk, Xkr5, Xkr6, Xndc1, Xntrpc, Xpa, Xpc, Xpnpep1, Xpnpep2, Xpnpep3, Xpo1, Xpo4,
Xpo5, Xpo6, Xpo7, Xpot, Xpr1, Xrcc2, Xrcc3, Xrcc4, Xrcc5, Xrcc6, Xrn1, Xtbd1, Xylb, Xylt1, Xylt2, Yae1d1, Yaf2, Yap1, Yars1, Yars2, Ybx1, Ybx2, Ybx3, Yeats2, Yeats4,
Yes1, Yif1a, Yif1b, Yipf2, Yipf3, Yipf4, Yipf5, Yipf6, Yjefn3, Yju2, Yju2b, Ykt6, Ylpm1, Yme1l1, Yod1, Ypel1, Ypel3, Ypel5, Yrdc, Ythdc1, Ythdf1, Ythdf2, Ythdf3, Ywhab, Ywhae,
Ywhag, Ywhah, Ywhaq, Ywhaz, Yy1, Yy2, Zbed3, Zbed4, Zbed6, Zbp1, Zbtb1, Zbtb10, Zbtb11, Zbtb12, Zbtb14, Zbtb16, Zbtb17, Zbtb18, Zbtb2, Zbtb20, Zbtb21, Zbtb22, Zbtb24, Zbtb25, Zbtb26,
Zbtb3, Zbtb34, Zbtb35, Zbtb37, Zbtb38, Zbtb4, Zbtb40, Zbtb41, Zbtb42, Zbtb43, Zbtb44, Zbtb45, Zbtb46, Zbtb47, Zbtb48, Zbtb49, Zbtb5, Zbtb6, Zbtb7a, Zbtb7b, Zbtb7c, Zbtb8a, Zbtb8os, Zbtb9, Zc2hc1a,
Zc3h10, Zc3h11a, Zc3h12a, Zc3h12c, Zc3h12d, Zc3h13, Zc3h14, Zc3h15, Zc3h18, Zc3h3, Zc3h4, Zc3h6, Zc3h7a, Zc3h8, Zc3hav1, Zc3hav1l, Zc3hc1, Zc4h2, Zcchc14, Zcchc17, Zcchc2, Zcchc24, Zcchc3, Zcchc7, Zcchc8,
Zcchc9, Zcrb1, Zcwpw1, Zdhhc12, Zdhhc13, Zdhhc14, Zdhhc16, Zdhhc17, Zdhhc18, Zdhhc2, Zdhhc20, Zdhhc21, Zdhhc23, Zdhhc24, Zdhhc3, Zdhhc4, Zdhhc5, Zdhhc6, Zdhhc7, Zdhhc8, Zdhhc9, Zeb1, Zeb2, Zer1, Zfand1,
Zfand2a, Zfand2b, Zfand3, Zfand4, Zfand5, Zfand6, Zfas1, Zfat, Zfc3h1, Zfhx2, Zfhx3, Zfp1, Zfp1003, Zfp101, Zfp105, Zfp109, Zfp11, Zfp110, Zfp111, Zfp113, Zfp119a, Zfp119b, Zfp12, Zfp13, Zfp14,
Zfp141, Zfp142, Zfp143, Zfp148, Zfp160, Zfp169, Zfp174, Zfp182, Zfp184, Zfp189, Zfp202, Zfp207, Zfp212, Zfp213, Zfp217, Zfp219, Zfp235, Zfp236, Zfp24, Zfp248, Zfp251, Zfp26, Zfp260, Zfp263, Zfp266,
Zfp267, Zfp268, Zfp27, Zfp276, Zfp277, Zfp28, Zfp280b, Zfp280c, Zfp280d, Zfp281, Zfp282, Zfp287, Zfp292, Zfp3, Zfp316, Zfp318, Zfp319, Zfp322a, Zfp326, Zfp329, Zfp335, Zfp341, Zfp345, Zfp346, Zfp35,
Zfp354c, Zfp358, Zfp36, Zfp365, Zfp366, Zfp367, Zfp369, Zfp36l1, Zfp36l2, Zfp37, Zfp382, Zfp383, Zfp384, Zfp385b, Zfp386, Zfp39, Zfp395, Zfp398, Zfp40, Zfp407, Zfp408, Zfp41, Zfp410, Zfp414, Zfp420,
Zfp422, Zfp423, Zfp426, Zfp429, Zfp438, Zfp444, Zfp446, Zfp451, Zfp455, Zfp456, Zfp458, Zfp46, Zfp467, Zfp472, Zfp473, Zfp493, Zfp507, Zfp51, Zfp511, Zfp512, Zfp512b, Zfp513, Zfp516, Zfp518a, Zfp521,
Zfp523, Zfp524, Zfp526, Zfp532, Zfp54, Zfp541, Zfp553, Zfp558, Zfp563, Zfp568, Zfp57, Zfp574, Zfp579, Zfp58, Zfp580, Zfp583, Zfp592, Zfp593, Zfp597, Zfp598, Zfp60, Zfp605, Zfp606, Zfp607b, Zfp609,
Zfp61, Zfp612, Zfp617, Zfp618, Zfp619, Zfp62, Zfp622, Zfp623, Zfp628, Zfp629, Zfp637, Zfp638, Zfp639, Zfp64, Zfp641, Zfp644, Zfp646, Zfp65, Zfp652, Zfp653, Zfp655, Zfp658, Zfp661, Zfp664, Zfp667,
Zfp668, Zfp672, Zfp677, Zfp687, Zfp688, Zfp689, Zfp69, Zfp691, Zfp692, Zfp696, Zfp703, Zfp704, Zfp706, Zfp707, Zfp708, Zfp709, Zfp710, Zfp715, Zfp719, Zfp729a, Zfp729b, Zfp738, Zfp74, Zfp740, Zfp746,
Zfp747l1, Zfp758, Zfp759, Zfp764, Zfp764l1, Zfp768, Zfp771, Zfp777, Zfp784, Zfp786, Zfp787, Zfp788, Zfp790, Zfp799, Zfp800, Zfp809, Zfp810, Zfp819, Zfp82, Zfp821, Zfp825, Zfp827, Zfp830, Zfp839, Zfp84,
Zfp846, Zfp85, Zfp850, Zfp865, Zfp866, Zfp868, Zfp87, Zfp871, Zfp874a, Zfp882, Zfp91, Zfp93, Zfp932, Zfp933, Zfp935, Zfp94, Zfp940, Zfp942, Zfp943, Zfp944, Zfp945, Zfp946, Zfp948, Zfp949, Zfp950,
Zfp952, Zfp953, Zfp956, Zfp958, Zfp959, Zfp961, Zfp971, Zfp974, Zfp975, Zfp984, Zfp994, Zfpl1, Zfpm1, Zfr, Zfr2, Zfx, Zfyve1, Zfyve16, Zfyve19, Zfyve21, Zfyve26, Zfyve28, Zfyve9, Zgpat, Zgrf1,
Zhx1, Zhx2, Zhx3, Zkscan1, Zkscan14, Zkscan16, Zkscan17, Zkscan2, Zkscan3, Zkscan4, Zkscan5, Zkscan6, Zmat1, Zmat2, Zmat3, Zmat5, Zmiz1, Zmiz2, Zmym1, Zmym2, Zmym3, Zmym4, Zmym5, Zmym6, Zmynd10,
Zmynd11, Zmynd12, Zmynd15, Zmynd19, Zmynd8, Znfx1, Zng1, Znhit1, Znhit2, Znhit3, Znhit6, Znrd2, Znrf1, Znrf2, Znrf3, Zp1, Zpbp, Zpbp2, Zpld2, Zpr1, Zranb1, Zranb3, Zrsr2, Zrsr2-ps1, Zscan12,
Zscan2, Zscan20, Zscan21, Zscan22, Zscan25, Zscan26, Zscan29, Zswim1, Zswim3, Zswim4, Zswim5, Zswim6, Zswim8, Zswim9, Zup1, Zw10, Zwilch, Zwint, Zxdc, Zyg11a, Zyg11b, Zyx, Zzef1, Zzz3
